Organism: Homo sapiens
Source: DSigDB
Evidence: ChEMBL activity

Targets (2):
- MAPT (microtubule associated protein tau): Potency 25118.9 nM
- EHMT2 (euchromatic histone lysine methyltransferase 2): Potency 19952.6 nM

Compound: B581
